# 1-acylglycerophosphoethanolamine O-acyltransferase activity

Organism: Mus musculus
Source: Gene Ontology annotations
Aspect: molecular function
Evidence codes: IDA direct assay; IEA electronic annotation; IMP mutant phenotype; ISO sequence orthology; ISS sequence or structural similarity

Catalysis of the reaction: a 1-acyl-sn-glycero-3-phosphoethanolamine + an acyl-CoA = a 1,2-diacyl-sn-glycero-3-phosphoethanolamine + CoA.

Genes annotated directly (5):
- Agpat5 (1-acylglycerol-3-phosphate O-acyltransferase 5): enables, IEA
- Lpcat3 (lysophosphatidylcholine acyltransferase 3): enables, IDA PMID:18287005; IDA PMID:25898003; IEA; ISO
- Lpcat4 (lysophosphatidylcholine acyltransferase 4): enables, ISS; IEA; ISO
- Mboat1 (membrane bound O-acyltransferase domain containing 1): enables, IDA PMID:18287005; IMP PMID:27048541; IEA
- Mboat2 (membrane bound O-acyltransferase domain containing 2): enables, IDA PMID:18287005; ISS; IEA; ISO

Identifier: GO:0106262
Parent terms: is a acyltransferase activity, transferring groups other than amino-acyl groups
